# orotidine-5'-phosphate decarboxylase activity (GO:0004590)

Organism: Homo sapiens
Source: miEAA, GO Annotations indirect mature

microRNAs (46):
hsa-miR-6771-5p, hsa-miR-3139, hsa-miR-185-5p, hsa-miR-6856-5p, hsa-miR-4663, hsa-miR-6746-5p, hsa-miR-4722-5p, hsa-miR-3664-3p, hsa-miR-4649-3p, hsa-miR-6884-5p, hsa-miR-8485, hsa-miR-1224-3p, hsa-miR-9-5p, hsa-miR-940, hsa-miR-27a-5p, hsa-miR-124-3p, hsa-miR-7160-5p, hsa-miR-146a-5p, hsa-miR-146b-5p, hsa-miR-620, hsa-miR-4531, hsa-miR-485-5p, hsa-miR-4768-3p, hsa-miR-4433a-3p, hsa-miR-708-5p,
hsa-miR-6893-5p, hsa-miR-4306, hsa-miR-665, hsa-miR-28-5p, hsa-miR-4644, hsa-miR-7153-5p, hsa-miR-6758-5p, hsa-miR-1270, hsa-miR-6734-3p, hsa-miR-6826-3p, hsa-miR-1827, hsa-miR-5192, hsa-miR-6808-5p, hsa-miR-3160-3p, hsa-miR-610, hsa-miR-6756-3p, hsa-miR-3127-3p, hsa-miR-197-3p, hsa-miR-3929, hsa-miR-4478, hsa-miR-8064
